# Leukemia_Cleaver10_05genes

Organism: Homo sapiens
Source: GeneSigDB
Tissue: Leukemia
Study organism: Human
Platform: affy_U133Plus2
Source paper: PMID 20459861, Table21

Table 2: Expression of genes from the 5-GC measured by both array (HG-U133Plus2) and qRT-PCR in specimens from the Training Cohort r  correlation between HG-U133Plus2 and qRT-PCR fold change data (n = 40); R  relapse; CCR  continuous complete remission.

Genes (5):
- ABTB2 (ankyrin repeat and BTB domain containing 2)
- FAM13A (family with sequence similarity 13 member A)
- IL7R (interleukin 7 receptor)
- LGALS8 (galectin 8)
- PLAC8 (placenta associated 8)
